Organism: Homo sapiens
Source: DisGeNET, all sources
Class: Laboratory Procedure

Score 0.1 to 0.3 (51):
ABO, CRX, CYP2C8, CYP3A5, DIO1, FGF7, NRG1, INSR, MCM7, NFIA, SULT2A1, TP53, LHX3, PDE8B, ATP5MF, ARPC1A, STAG3, PDE10A, CPSF4, SLC27A5, FBXL7, ZKSCAN5, PTCD1, LPCAT2, ZCWPW1,
ZNF446, PRDM11, ANO2, ZNF655, PVRIG, PLEKHS1, ZNF394, TRIM4, MVB12B, GLIS3, FAM227B, ZBED8L, ZNF789, CASTOR3P, SLC22A10, SOX9-AS1, MICOS10, MIR4435-2HG, SRP14-DT, TMEM225B, ATP5MF-PTCD1, STAG3L5P, STAG3L5P-PVRIG2P-PILRB, LINC01229, PTCSC2,
MAFTRR

Disease: Hormone measurement
UMLS: C0441683
